Organism: Saccharomyces cerevisiae S288C
Source: Gene Ontology annotations
Aspect: molecular function
Evidence codes: IGI genetic interaction; IMP mutant phenotype

Genes annotated directly (3):
- PRE1 (proteasome core particle subunit beta 4): enables, IMP PMID:8808631
- PUP3 (proteasome core particle subunit beta 3): enables, IGI with PUP1 PMID:9207060
- MAS2 (mitochondrial-processing protease subunit alpha): enables, IMP (has input mitochondrial processing peptidase complex) PMID:10942759

GO term: endopeptidase activator activity
Binds to and increases the activity of an endopeptidase.
Identifier: GO:0061133
Parent terms: is a peptidase activator activity; is a endopeptidase regulator activity
